Gene set: atpase
Species: Homo sapiens
Database: Harmonizome dataset Phosphosite Textmining Biological Term Annotations
Set type: biological term
Association: protein-biological term associations by occurrence of biological term in abstracts of publications describing phosphosite on protein
Measurement: association by text-mining

Genes (62):
- ABCA4 (ATP binding cassette subfamily A member 4)
- AKT1 (AKT serine/threonine kinase 1)
- ATP1A1 (ATPase Na+/K+ transporting subunit alpha 1)
- ATP2A1 (ATPase sarcoplasmic/endoplasmic reticulum Ca2+ transporting 1)
- ATP2B2 (ATPase plasma membrane Ca2+ transporting 2)
- ATP2B4 (ATPase plasma membrane Ca2+ transporting 4)
- ATP7A (ATPase copper transporting alpha)
- ATP7B (ATPase copper transporting beta)
- BAZ1B (bromodomain adjacent to zinc finger domain 1B)
- BRCA2 (BRCA2 DNA repair associated)
- CALD1 (caldesmon 1)
- CAMK2A (calcium/calmodulin dependent protein kinase II alpha)
- CANX (calnexin)
- CDK2 (cyclin dependent kinase 2)
- CDK7 (cyclin dependent kinase 7)
- CFL1 (cofilin 1)
- CFTR (CF transmembrane conductance regulator)
- CNN1 (calponin 1)
- ENPP2 (ectonucleotide pyrophosphatase/phosphodiesterase 2)
- ERCC6L (ERCC excision repair 6 like DNA helicase)
- FXYD1 (FXYD domain containing ion transport regulator 1)
- GRIA2 (glutamate ionotropic receptor AMPA type subunit 2)
- GSK3A (glycogen synthase kinase 3 alpha)
- GSK3B (glycogen synthase kinase 3 beta)
- H3C1 (H3 clustered histone 1)
- HSP90AA1 (heat shock protein 90 alpha family class A member 1)
- HSPA5 (heat shock protein family A (Hsp70) member 5)
- HSPB1 (heat shock protein family B (small) member 1)
- HSPB6 (heat shock protein family B (small) member 6)
- ITGB3 (integrin subunit beta 3)
- KIF20B (kinesin family member 20B)
- MAPK1 (mitogen-activated protein kinase 1)
- MAPK12 (mitogen-activated protein kinase 12)
- MAPK3 (mitogen-activated protein kinase 3)
- MAPT (microtubule associated protein tau)
- MCM2 (minichromosome maintenance complex component 2)
- MORC2 (MORC family CW-type zinc finger 2)
- MYL12B (myosin light chain 12B)
- MYL9 (myosin light chain 9)
- MYO6 (myosin VI)
- NR1H4 (nuclear receptor subfamily 1 group H member 4)
- NSF (N-ethylmaleimide sensitive factor, vesicle fusing ATPase)
- PDZD11 (PDZ domain containing 11)
- PIN1 (peptidylprolyl cis/trans isomerase, NIMA-interacting 1)
- PLK2 (polo like kinase 2)
- PLN (phospholamban)
- POLR2A (RNA polymerase II subunit A)
- PPP1R12A (protein phosphatase 1 regulatory subunit 12A)
- PPP1R14A (protein phosphatase 1 regulatory inhibitor subunit 14A)
- PPP1R1A (protein phosphatase 1 regulatory inhibitor subunit 1A)
- PRKAA2 (protein kinase AMP-activated catalytic subunit alpha 2)
- PSMC5 (proteasome 26S subunit, ATPase 5)
- PTK2 (protein tyrosine kinase 2)
- SHC1 (SHC adaptor protein 1)
- SLN (sarcolipin)
- SRC (SRC proto-oncogene, non-receptor tyrosine kinase)
- STK38 (serine/threonine kinase 38)
- TNNI3 (troponin I3, cardiac type)
- TNNT2 (troponin T2, cardiac type)
- TOP2A (DNA topoisomerase II alpha)
- TPM1 (tropomyosin 1)
- VCP (valosin containing protein)
